Pathway: Bosutinib Inhibition of BCR-ABL
Species: Mus musculus
Database: PathWhiz, Enrichment Map gene sets
Identifier: PW032596
Note: members projected from human orthologs

Genes (17):
- Jak2 (Janus kinase 2)
- Mdm2 (MDM2 proto-oncogene)
- Myc (Myc proto-oncogene, bHLH transcription factor)
- Bcl2l1 (BCL2-like 1)
- Cbl (Cbl proto-oncogene)
- Grb2 (growth factor receptor bound protein 2)
- Bad (BCL2-associated agonist of cell death)
- Sos1 (SOS Ras/Rac guanine nucleotide exchange factor 1)
- Trp53 (transformation related protein 53)
- Stat5a (signal transducer and activator of transcription 5A)
- Cdkn1b (cyclin dependent kinase inhibitor 1B)
- Gab2 (growth factor receptor bound protein 2-associated protein 2)
- Pik3r1 (phosphoinositide-3-kinase regulatory subunit 1)
- Crk (Crk proto-oncogene, adaptor protein)
- Mtor (mechanistic target of rapamycin kinase)
- Crkl (Crk like proto-oncogene, adaptor protein)
- Skp2 (S-phase kinase-associated protein 2)
